# Lung_not_cancer_Temple01_78genes

Organism: Homo sapiens
Source: GeneSigDB
Tissue: Lung not cancer
Study organism: Human
Platform: affy_Hu6800
Source paper: PMID 11694447, Figure21

Figure 2: The genes whose expression changed by more than 2-fold after
addition of IL-5 to eosinophils

Genes (69):
- ATF4 (activating transcription factor 4)
- BCL3 (BCL3 transcription coactivator)
- BIRC3 (baculoviral IAP repeat containing 3)
- CASP4 (caspase 4)
- CCNH (cyclin H)
- CCR1 (C-C motif chemokine receptor 1)
- CD55 (CD55 molecule (Cromer blood group))
- CD69 (CD69 molecule)
- CEACAM1 (CEA cell adhesion molecule 1)
- CEBPE (CCAAT enhancer binding protein epsilon)
- CFHR2 (complement factor H related 2)
- CLEC2B (C-type lectin domain family 2 member B)
- CXCL8 (C-X-C motif chemokine ligand 8)
- CYP1A2 (cytochrome P450 family 1 subfamily A member 2)
- DDX21 (DExD-box helicase 21)
- DNTTIP2 (deoxynucleotidyltransferase terminal interacting protein 2)
- DUSP5 (dual specificity phosphatase 5)
- DUSP6 (dual specificity phosphatase 6)
- EBP (EBP cholestenol delta-isomerase)
- EGR1 (early growth response 1)
- EGR2 (early growth response 2)
- EGR3 (early growth response 3)
- ENO1 (enolase 1)
- FOSL2 (FOS like 2, AP-1 transcription factor subunit)
- FUCA1 (alpha-L-fucosidase 1)
- GADD45A (growth arrest and DNA damage inducible alpha)
- GK (glycerol kinase)
- HBEGF (heparin binding EGF like growth factor)
- HEXA (hexosaminidase subunit alpha)
- HIF1A (hypoxia inducible factor 1 subunit alpha)
- HLX (H2.0 like homeobox)
- HMGCR (3-hydroxy-3-methylglutaryl-CoA reductase)
- HSPA6 (heat shock protein family A (Hsp70) member 6)
- ICAM1 (intercellular adhesion molecule 1)
- ID2 (inhibitor of DNA binding 2)
- IDI1 (isopentenyl-diphosphate delta isomerase 1)
- IER2 (immediate early response 2)
- IER3 (immediate early response 3)
- LCP2 (lymphocyte cytosolic protein 2)
- LIMK2 (LIM domain kinase 2)
- LMNB1 (lamin B1)
- MAPK6 (mitogen-activated protein kinase 6)
- MKNK1 (MAPK interacting serine/threonine kinase 1)
- MYO5B (myosin VB)
- NFE2L2 (NFE2 like bZIP transcription factor 2)
- NFIL3 (nuclear factor, interleukin 3 regulated)
- P2RY2 (purinergic receptor P2Y2)
- PDE4B (phosphodiesterase 4B)
- PIM1 (Pim-1 proto-oncogene, serine/threonine kinase)
- PRRC2A (proline rich coiled-coil 2A)
- PSMB4 (proteasome 20S subunit beta 4)
- RAB21 (RAB21, member RAS oncogene family)
- RGS2 (regulator of G protein signaling 2)
- RHOH (ras homolog family member H)
- SCRIB (scribble planar cell polarity protein)
- SFPQ (splicing factor proline and glutamine rich)
- SGK1 (serum/glucocorticoid regulated kinase 1)
- SRI (sorcin)
- SRSF3 (serine and arginine rich splicing factor 3)
- SUPT6H (SPT6 homolog, histone chaperone and transcription elongation factor)
- TLR1 (toll like receptor 1)
- TMF1 (TATA element modulatory factor 1)
- TPM4 (tropomyosin 4)
- TRA2A (transformer 2 alpha homolog)
- TRGC1 (T cell receptor gamma constant 1)
- UPP1 (uridine phosphorylase 1)
- YES1 (YES proto-oncogene 1, Src family tyrosine kinase)
- ZFP36L2 (ZFP36 like 2 zinc finger CCCH-type)
- ZYX (zyxin)
